# galactose transmembrane transporter activity

Organism: Sus scrofa
Source: Gene Ontology annotations
Aspect: molecular function
Evidence codes: IEA electronic annotation; ISS sequence or structural similarity

Enables the transfer of galactose from one side of a membrane to the other. D-galactose is widely distributed in combined form in plants, animals and microorganisms as a constituent of oligo- and polysaccharides; it also occurs in galactolipids and as its glucoside in lactose and melibiose.

Genes annotated directly (2):
- SLC2A3 (solute carrier family 2 member 3): enables, ISS
- SLC2A2 (solute carrier family 2 member 2): enables, IEA; ISS

Further genes annotated to more specific terms (1):
SLC5A1

Identifier: GO:0005354
Parent terms: is a hexose transmembrane transporter activity
Child terms with annotated genes: galactose:sodium symporter activity (1)
